Organism: Drosophila melanogaster
Source: Alliance of Genome Resources disease annotations
Evidence codes: IEA electronic annotation

Associated genes (14):
- Shc (SHC-adaptor protein): marker via orthology, IEA based on Shc1 (Rno)
- Nos (Nitric oxide synthase): marker via orthology, IEA based on Nos2 (Rno)
- Oatp74D (Organic anion transporting polypeptide 74D): marker via orthology, IEA based on Slco1b2 (Rno)
- CG34448 (uncharacterized protein): implicated via orthology, IEA based on Lipc (Rno)
- Acer (Angiotensin-converting enzyme-related): marker via orthology, IEA based on Ace (Rno)
- gig (gigas): marker via orthology, IEA based on Tsc2 (Rno)
- ATP7 (ATP7): implicated via orthology, IEA based on Atp7b (Rno)
- Tsf2 (Transferrin 2): implicated via orthology, IEA based on Tf (Rno)
- Oatp58Db (Organic anion transporting polypeptide 58Db): marker via orthology, IEA based on Slco1b2 (Rno)
- Ccm3 (Cerebral cavernous malformation 3): marker via orthology, IEA based on PDCD10 (Hsa)
- Oatp33Ea (Organic anion transporting polypeptide 33Ea): marker via orthology, IEA based on Slco1b2 (Rno)
- Nthl1 (Nth-like DNA glycosylase 1): marker via orthology, IEA based on Nthl1 (Rno)
- Ance (Angiotensin converting enzyme): marker via orthology, IEA based on Ace (Rno)
- Ogg1 (8-oxoguanine DNA glycosylase): marker via orthology, IEA based on Ogg1 (Rno)

Further genes annotated to more specific terms (107):
Spn88Eb CG10226 Mdr50 Ance-4 Spn43Aa Ance-2 Ras85D Blimp-1 hop PPP1R15 Spn28B fal CAH3 Cyp12a5 Ugt302K1 Mdr49 CG1640 Stat92E LpR1 Cyp301a1 lectin-24A Cyp12a4 ss Cyp304a1 CG14866
Ance-3 CG9903 Spn31A cact GstT2 Regnase-1 Mvl Ddr CAH1 Cyp305a1 Keap1 GstT3 Med CG4849 CAH7 Cyp303a1 dally Hr96 Sting SREBP CG13950 Spn28Da Cyp18a1 Cyp12d1-p Ugt35E1
phtm Ance-5 LpR2 CG1492 Spn55B CG4829 Cyp12b2 CAH9 Mdr65 Spn27A Spn28Db Ugt49B2 Akt aurA Cyp12c1 GstT1 Ugt35C1 PEK CG8891 arm Hmgcr Spn88Ea Cyp12e1 Spn28F GstT4
Tl Spn53F Spn42Dd msn CG17636 Tehao ERp60 Appl Myd88 zfh2 XRCC1 Spn47C tfc Zir MRP lectin-46Cb whd CG7560 nec SerT Cyp49a1 CycD lectin-24Db Rel Myc
smal LRP1 Tollo Spn38F Toll-9 FoxP Cyp12d1-d

Disease: hepatitis
A liver disease that is characterized as an inflammation of the liver.
Identifier: DOID:2237
Parent terms: is a liver disease
Child terms with annotated genes: alcoholic hepatitis (29); viral hepatitis (79); Chronic Hepatitis (11)
